Gene set: MCC
Species: Homo sapiens
Database: Harmonizome dataset Pathway Commons Protein-Protein Interactions
Description: mutated in colorectal cancers. This gene is a candidate colorectal tumor suppressor gene that is thought to negatively regulate cell cycle progression. The orthologous gene in the mouse expresses a phosphoprotein associated with the plasma membrane and membrane organelles, and overexpression of the mouse protein inhibits entry into S phase. Multiple transcript variants encoding different isoforms have been found for this gene. [provided by RefSeq, Jul 2008] (NCBI Entrez Gene Database, 4163)
Link: http://www.ncbi.nlm.nih.gov/gene/4163
Set type: interacting protein
Association: protein-protein associations from low-throughput or high-throughput protein-protein interaction data
Measurement: association by data aggregation

Genes (308):
ACACA, ACAT1, ACAT2, ACOT13, ADAM22, AHCY, AHCYL1, AHCYL2, AHNAK, AIMP1, AK2, AKR1B1, ANXA2, AP2A1, AP2M1, APEH, APEX1, APP, APRT, ATP6V1E1, BCAS2, C11orf58, C1QBP, CACYBP, CAPZA1,
CAPZB, CBR1, CBX5, CCNA1, CDK4, CDKN2A, CHUK, CLIC1, CLIC4, CLTC, CMPK1, CNBP, COMT, COPB2, COPS6, CPS1, CRY1, CRY2, CRYZ, CS, CSDE1, CSNK1D, CSNK1E, CUL1, CUL2,
CUTA, CYB5B, CYCS, DCUN1D1, DDOST, DDX21, DFFA, DNM2, DRG1, DUSP3, DVL2, DYNC1I1, ECH1, ECHS1, EEF1B2, EEF1D, EIF2B1, EIF3A, EIF3D, EIF3F, EIF3H, EIF3I, EIF4A1, EIF4G1, EIF4H,
EIF5A, EIF6, ELOB, ELP1, EPRS1, ERBIN, ERP29, ESD, ETFA, EZR, FABP5, FAM110A, FAM110B, FAM110C, FAM199X, FARP2, FBXW11, FHL1, FKBP3, GANAB, GAPVD1, GCLM, GLOD4, GNB1, GNPDA1,
GOLGA4, GOT2, GPI, GRB2, GSPT1, GTF2E2, HMMR, HNRNPA1, HPRT1, HSPA4L, HYOU1, IARS1, IKBKB, IKBKG, IQGAP2, KATNAL2, KCTD12, KLHDC3, KPNA2, KRT18, LETM1, LRPPRC, LRRC59, LTA4H, LTV1,
MAP2K2, MAP3K3, MAPRE1, MARS1, MCM3, MCM4, MCM5, MCM6, MCM7, MIF, MLEC, MMS19, MOB4, MRM3, MRPL14, MRPL58, MRPS16, MSH2, MSH6, MTA2, MTHFD1, MTHFD2, MTIF2, MYH10, MYL12A,
NAA10, NAA15, NACA4P, NASP, NEK2, NFKB1, NFKB2, NFKBIB, NHERF1, NHERF2, NME1, NME2P1, NPEPPS, NPM1, NUDT21, NUDT5, NUP155, OAT, OTUB1, PAFAH1B2, PAICS, PCBP1, PCBP3, PCMT1, PCNA,
PDCD10, PDCD2, PDCD5, PDCD6IP, PDHB, PER1, PER2, PFAS, PFDN2, PFKM, PFKP, PFN1, PGK1, PGRMC1, PHB2, PKM, PNP, PNPT1, POLR1A, POLR1B, POLR1D, POLR1E, POLR1G, POLR2H, POLR2L,
PPIA, PPIB, PPP2CB, PPP2R1A, PPP6R3, PRDX4, PRMT5, PSMA1, PSMA3, PSMA6, PSMA7, PSMB3, PSMD13, PSMD14, PSMD2, PSMD6, PSMD8, PSME3, PTGES3, PUS7, PYCR2, RAB1B, RAB21, RAB2A, RAB7A,
RAN, RANBP1, RAP1B, RASAL2, REL, RELA, REXO2, RHOC, RPL23A, RPL24, RPS14, RPS3A, RPS6KA3, RRM1, RRP12, SACK1B, SACK1D, SACK1H, SAR1A, SAV1, SCRIB, SDHB, SEC13, SEC16A, SEC63,
SEPTIN2, SFXN1, SKP1, SMC3, SMC4, SNRNP200, SNRPB2, SNX22, SNX24, SNX27, SNX3, SOD2, SSRP1, STK24, STK3, STOML2, STOX2, STRIP1, STRN, STRN3, STRN4, SUPT16H, SYMPK, TAGLN2, TALDO1,
TARS1, TBCA, TFAM, TFRC, TKT, TMA16, TMED2, TMX1, TP53RK, TPM2, TPM3, TPP2, TRMT112, TSFM, TSN, TSR1, TUFM, UBA2, UBE2M, UBXN1, UCHL1, UGGT1, UNC45A, USP9X, USP9Y,
VARS1, VCP, VDAC1, VHL, VPS13B, VPS35, WDR5, ZSWIM8
